Organism: Mus musculus
Source: Gene Ontology annotations
Aspect: biological process
Further genes annotated only to more specific terms: 1637
Evidence codes: IDA direct assay; IMP mutant phenotype; ISS sequence or structural similarity; TAS traceable author statement

Genes annotated directly (5):
- Loxl2 (lysyl oxidase-like 2): involved in, ISS
- Ntaq1 (N-terminal glutamine amidase 1): involved in, IDA PMID:19560421
- Ube2i (ubiquitin-conjugating enzyme E2I): involved in, TAS PMID:10806190
- Adprh (ADP-ribosylarginine hydrolase): involved in, IMP PMID:8349667
- Ube2m (ubiquitin-conjugating enzyme E2M): involved in, ISS

GO term: protein modification process
The covalent alteration of one or more amino acids occurring in proteins, peptides and nascent polypeptides (co-translational, post-translational modifications). Includes the modification of charged tRNAs that are destined to occur in a protein (pre-translation modification).
Identifier: GO:0036211
Synonyms: cellular protein modification process; process resulting in protein modification; protein modification
Parent terms: is a protein metabolic process; is a macromolecule modification
Child terms with annotated genes: protein phosphorylation (468); protein dephosphorylation (93); protein sulfation (8); protein lipidation (44); protein deglycosylation (10); protein alkylation (56); protein dealkylation (1); protein arginylation (2); protein nitrosylation (8); protein histidyl modification to diphthamide (7); protein hydroxylation (24); peptide cross-linking (21); protein oxidation (9); protein nucleotidylation (2); peptidyl-arginine modification (8); peptidyl-glutamic acid modification (23); peptidyl-glycine modification (4); peptidyl-lysine modification (109); peptidyl-methionine modification (4); peptidyl-proline modification (16); protein carboxylation (3); protein deamination (1); protein-FAD linkage (1); protein prenylation (10); protein-pyridoxal-5-phosphate linkage (1); actin modification (3); N-terminal protein amino acid modification (18); protein deacylation (20); protein deglycation (2); protein acylation (73); post-translational protein modification (849); protein sulfhydration (1); protein denucleotidylation (1); protein delipidation (5); protein de-ADP-ribosylation (6); protein sialylation (4)
